Dendritic Cell (classical), kidney
Homo sapiens, Human Reference Atlas ASCT+B tables

Located in: Interstitium
Organ: kidney
References: https://doi.org/10.1101/2021.07.28.454201; https://doi.org/10.1084/jem.20030323; https://doi.org/10.1126/science.aat5031

Gene markers (3):
- CLEC9A (C-type lectin domain containing 9A)
- FLT3 (fms related receptor tyrosine kinase 3)
- ITGAX (integrin subunit alpha X)

Protein markers (1):
ITGAX
